ZNF32 (zinc finger protein 32)
Homo sapiens, ChEA3 tissue library, all tissues

Content: genes co-expressed with the factor in samples of this tissue

Co-expressed genes (300):
AC112497.1, PCBD2, NUDT3, LSM6P2, CIAPIN1P, LMO1, C1QTNF7, RPS12P2, NFRKB, TUT4, BRD3, OBSCN-AS1, RP4-777O23.3, KB-1582A10.1, CAPS2, RP11-330M2.4, PRKRA, RPL8P2, ZBED11, PSPHP1, AMOTL2, RP11-673D15.7, RPS3AP54, TLCD4-RWDD3, TEX261,
HSPA12A, TSG101, LDB2, UTP14C, SPAG16, RPL17P49, ZNF420, VN1R85P, SCRT2, ZNF266, SPIN3, SKP1, ULK4P3, CCDC144NL, RPS7P14, FXYD6, EFCAB6, BEX2, EXOSC1, MLLT11, RP11-480G7.2, MYG1, RP11-168A11.4, GRIK2, ACVR2A,
IFT46, SOX14, ANKRD20A10P, PDCD6IPP2, RWDD3, TSPAN2, ZNF107, KRT18P37, RP11-568J23.1, GABARAP, MDP1, PJA1, C18orf32, KIFBP, MYL6B, TMEM14A, YWHAQ, PSPH, RP11-598O12.1, REEP1, RP11-5A11.1, CEP15, RIC3, JKAMP, SCAMP1,
ADGRA1, ABCA5, BMS1P2, COA3, GABARAPL2, BRD3OS, BMERB1, NAP1L3, DEXI, EIF1B, PAFAH1B3, GSTA4, FEZ1, TRPV4, MOAP1, SMDT1, ACTR10, BEX4, CD200, ATP6V1G1, TSC22D1, ZNF567, CBY1, TMEM35A, ORMDL1,
ABHD14A, ZNF844, RP11-268I9.1, SRP9, PAIP2, RTL8A, ANKRD46, PCDHGB8P, C1QTNF2, RP5-1022E24.6, FGF9, RP11-15H20.8, BLOC1S4, PLA2G10, TAF7, RTN1, DSCAM, PFN2, KB-1980E6.2, AL365202.1, CFAP73, RRAGD, SNAPIN, BLCAP, RAB9B,
POMC, MED31, RP11-589M4.4, SLC32A1, CRMP1, VPS72, NREP, PTBP2, LINC00674, MAGED4B, RP11-17M15.2, CTD-2248H3.1, PRKAA2, RP11-188I24.1, FBXO27, FRMPD3, PGBD4P3, ZNF304, RAB2A, ITFG1, SLC8A1, ESD, TUBA1A, SSBP2, COQ5,
TMEM254, WSB1, PYURF, RP3-472M2.2, LAGE3P1, LYSMD1, ZNF22, XRCC1, USP4, DTD1, RP11-20O24.4, UCHL3, SPDYE11, PRKD1, TUBB2BP1, PCMT1, RP11-111F5.5, AC107983.4, DGUOK, GNG2, CISD2, PIWIL4, TUBB2A, CCDC77, CH17-39B16.1,
KLHL20, MRFAP1L1, SNX18P25, HSF2, TRIM73, RBM4B, RRAGB, ZNF10, RPL5P22, SARAF, FTOP1, ZMYM5, MAGED2, JPT1, AGAP4, JAKMIP2, ATXN7L3B, ENDOV, RP11-314A20.1, CH17-5A7.1, LDAH, RO60, AMZ2P1, TEX13C, MRLN,
MAGED1, DRG1, PARP16, BEX1, RP11-195F19.5, RP11-529H22.1, ALKBH7, AASDHPPT, TTC8, DLX1, CA5BP1, SCOC, CCDC177, FBXO3, RPS12P5, ZNG1A, RAB40B, LLNLF-187D8.1, SOX4, CIBAR1, DNAJC18, ARMH4, SYNJ2BP-COX16, MAP10, ATXN10,
BRK1, KLHL7, MORF4L1, ATAT1, APOO, UQCRFS1, RAP1GDS1, RP11-208G20.2, NSFL1C, HYLS1, NKAPP1, IFT43, SP4, SMARCE1, MTLN, DCTN3, MFF, GRTP1, GDAP1L1, EEF1A1P1, UNC50, ATRAID, STARD3NL, RUFY2, NUCLEOLINP1,
DCTN6, TIA1, UQCRFS1P1, ASRGL1, POLR2G, ZNF300, TUBB2B, ZNF169, AP3M2, ZNF583, VPS35L, SCGB2B2, ZNF684, CSNK1A1, PMS2P5, EID1, SVBP, METTL5, RP11-566K19.12, H3-3B, MAPK10, TSR2, CADPS, ZNF14, ZNF253,
FUNDC2, NPRL2, USP30, CEP57, NARF, PDZD11, BTF3L4, AC090774.2, RP11-179A10.2, WNK3, HNRNPH2, LRRC37B, BMS1P21, RP1-97D16.1, GSTM3, NEIL2, DFFBP1, AL022397.1, FNBP1L, SUCLA2, TMC1, BEND5, NGRN, LIN7C, ADAM20
